Organism: Homo sapiens
Source: miEAA, NPInter precursor

microRNAs (1):
- hsa-mir-150

microRNA set: AC084125.4
